Transcription factor: ZSCAN5B (zinc finger and SCAN domain containing 5B)
Species: Homo sapiens
Database: TFLink, small- and large-scale evidence

Targets (56):
TMEM259 NDUFS7 GSTA4 C2orf42 KNL1 METTL26 SACM1L SYPL1 LTA4H ILF2 MAP1LC3B MYNN RAB11A POLR3E CCDC107 PPP6R3 SHF CFAP418 RPS29 PRMT5 PLXDC1 AGBL5 POLR3F NCOA7 PARP2
H4C1 BCAR3 RAD51AP2 HSPA6 RNASE11 ZNF839 POLG LASP1 GARNL3 TIA1 MCRIP2 PPEF1 B4GAT1 PSMB3 FMC1 DPP9 DZANK1 RNASE4 HJV HMGN4 SMARCC2 SLC27A4 LRP3 TRIM41 STAP2
ALOXE3 STK17A ANG NDC1 MED16 FBXO31
